Disease: Abnormality of the pancreas
Species: Homo sapiens
Database: DisGeNET, all sources
UMLS: C4025751
Class: Anatomical Abnormality

Score 0.1 to 0.3 (13):
FGFR2, HOXD13, LRP5, MYC, POLG, PRKCSH, RMRP, TF, SKIC3, SEC63, NPHP3, KLHL7, ASXL1
